Exhausted T(Tex) cell, Undefined
Mus musculus, CellMarker 2.0

Cell Ontology: CL:0011025
Papers: Runx/Cbfβ complexes protect group 2 innate lymphoid cells from exhausted-like hyporesponsiveness during allergic airway inflammation. Nature communications 2019 (PMID 30683858)
Tissue: Undefined
Condition: normal

Marker genes (3):
- Tigit (T cell immunoreceptor with Ig and ITIM domains): experiment (PMID 30683858)
- Il10 (interleukin 10): experiment (PMID 30683858)
- Pdcd1 (programmed cell death 1): reported as PD-1; experiment (PMID 30683858)
